# determination of left/right asymmetry in lateral mesoderm

Organism: Danio rerio
Source: ZFIN single-gene phenotypes, by affected structure or process
Aspect: biological process

The establishment of the lateral mesoderm with respect to the left and right halves.

Genes whose perturbation gives this phenotype (47):
- camk2b2 (calcium/calmodulin dependent protein kinase II beta 2): (disrupted) WT + MO2-camk2b2 ZDB-PUB-100719-59
- rab23 (RAB23, member RAS oncogene family): (process quality) WT + MO2-rab23 ZDB-PUB-140513-62; (process quality) WT + MO1-rab23 ZDB-PUB-140513-62
- aplnra (apelin receptor a): (decreased occurrence) AB + MO1-aplnra ZDB-PUB-190622-4
- dcaf7 (ddb1 and cul4 associated factor 7): (process quality) WT + MO1-dcaf7 ZDB-PUB-091221-23
- enpp2 (ectonucleotide pyrophosphatase/phosphodiesterase 2): (disrupted) AB + MO5-enpp2 ZDB-PUB-121102-39
- pard3ab (par-3 family cell polarity regulator alpha, b): (decreased process quality) AB/EKW + MO1-pard3ab ZDB-PUB-140822-1
- rock2b (rho-associated, coiled-coil containing protein kinase 2b): (disrupted) AB + MO2-rock2b ZDB-PUB-101201-10; (decreased occurrence) WT + MO1-rock2b ZDB-PUB-181127-43; (disrupted) AB + MO1-rock2b ZDB-PUB-101201-10; 1 more
- camk2a (calcium/calmodulin dependent protein kinase II alpha): (disrupted) WT + MO2-camk2a ZDB-PUB-100719-59
- mcamb (melanoma cell adhesion molecule b): (decreased occurrence) TU + MO3-mcamb ZDB-PUB-170608-5
- cobl (cordon-bleu WH2 repeat protein): (process quality) EKW + MO1-cobl ZDB-PUB-101209-18
- nphp3 (nephronophthisis 3): (disrupted) WT + MO1-nphp3 ZDB-PUB-100518-7
- dnaaf1 (dynein axonemal assembly factor 1): (occurrence) dnaaf1<tm317b/tm317b> ZDB-PUB-181127-43; (decreased occurrence) dnaaf1<tm317b/tm317b> ZDB-PUB-181127-43
- wtip (WT1 interacting protein): (decreased occurrence) AB + MO2-wtip ZDB-PUB-160804-11
- lpar3 (lysophosphatidic acid receptor 3): (disrupted) AB + MO2-lpar3 ZDB-PUB-121102-39
- atp6ap1b (ATPase H+ transporting accessory protein 1b): (decreased occurrence) WT + MO1-atp6ap1b ZDB-PUB-150809-1
- camk2g1 (calcium/calmodulin dependent protein kinase II gamma 1): (disrupted) WT + MO1-camk2g1 ZDB-PUB-100719-59
- dyrk1b (dual specificity tyrosine phosphorylation regulated kinase 1B): (process quality) WT + MO1-dyrk1b ZDB-PUB-091221-23
- gpr22a (G protein-coupled receptor 22a): (process quality) WT + MO1-gpr22a + MO4-tp53 ZDB-PUB-141022-1
- chrd (chordin): (disrupted) WT + MO1-chrd ZDB-PUB-101011-54
- apela (apelin receptor early endogenous ligand): (decreased occurrence) AB + MO1-apela ZDB-PUB-190622-4
- aplnrb (apelin receptor b): (decreased occurrence) AB + MO1-aplnrb ZDB-PUB-190622-4
- setdb2 (SET domain bifurcated histone lysine methyltransferase 2): (disrupted) WT + MO2-setdb2 ZDB-PUB-110128-11
- fto (FTO alpha-ketoglutarate dependent dioxygenase): (disrupted) AB/TL + MO1-fto ZDB-PUB-140415-24
- sox17 (SRY-box transcription factor 17): (disrupted) WT + MO2-sox17 ZDB-PUB-101011-54
- dld (deltaD): (disrupted) dld<tr233/tr233> ZDB-PUB-101011-17
- furina (furin, paired basic amino acid cleaving enzyme a): (process quality) furina<hu119/hu119> ZDB-PUB-150217-3; (decreased process quality) TU + CRISPR1-furina + CRISPR2-furina ZDB-PUB-231201-1
- sdc2 (syndecan 2): (process quality) AB + MO5-sdc2 ZDB-PUB-130927-31; (process quality) AB + MO7-sdc2 ZDB-PUB-130927-31; (process quality) AB + MO4-sdc2 ZDB-PUB-130927-31
- septin6 (septin 6): (process quality) WT + MO1-septin6 ZDB-PUB-140402-8; (process quality) WT + MO2-septin6 ZDB-PUB-140402-8
- cxcr4a (C-X-C motif chemokine receptor 4a): (decreased occurrence) cxcr4a<um20/um20> ZDB-PUB-190821-8; (process quality) cxcr4a<um20/um20> ZDB-PUB-190821-8; (decreased occurrence) TU + MO1-cxcr4a ZDB-PUB-190821-8; 1 more
- notch1a (notch receptor 1a): (disrupted) notch1a<tp37/tp37> ZDB-PUB-101011-17
- fgf2 (fibroblast growth factor 2): (process quality) AB + MO1-fgf2 ZDB-PUB-130927-31
- ugdh (UDP-glucose 6-dehydrogenase): (process quality) ugdh<m310/m310> ZDB-PUB-140321-42
- dmrt2a (doublesex and mab-3 related transcription factor 2a): (disrupted) WT + MO1-dmrt2a ZDB-PUB-120822-15
- cxcl12b (C-X-C motif chemokine ligand 12b): (decreased occurrence) cxcl12b<mu100/mu100> ZDB-PUB-190821-8; (process quality) cxcl12b<mu100/mu100> ZDB-PUB-190821-8
- arl13b (ARF like GTPase 13B): (process quality) WT + MO1-arl13b ZDB-PUB-091120-47
- atr (ATR checkpoint kinase): (decreased occurrence) WT + MO1-atr ZDB-PUB-160226-15; (process quality) WT + MO1-atr ZDB-PUB-160226-15
- spaw (southpaw): (decreased occurrence) spaw<s457/s457> ZDB-PUB-181127-43; (occurrence) spaw<s457/s457> ZDB-PUB-181127-43
- ikzf5 (IKAROS family zinc finger 5): (process quality) WT + MO1-ikzf5 ZDB-PUB-130405-6; (decreased process quality) WT + MO1-ikzf5 ZDB-PUB-130405-6
- vangl2 (VANGL planar cell polarity protein 2): (decreased occurrence) vangl2<tc240/tc240> ZDB-PUB-181127-43; (occurrence) vangl2<tc240/tc240> ZDB-PUB-181127-43
- daw1 (dynein assembly factor with WD repeats 1): (disrupted) AB + MO1-daw1 ZDB-PUB-100625-18
- dlc (deltaC): (disrupted) dlc<tit446/tit446> ZDB-PUB-101011-17
- nphp4 (nephronophthisis 4): (process quality) WT + MO4-nphp4 ZDB-PUB-120503-24; (process quality) WT + MO6-nphp4 ZDB-PUB-120503-24; (process quality) WT + MO5-nphp4 ZDB-PUB-120503-24
- lamb1a (laminin subunit beta 1a): (decreased process quality) lamb1a<s804/s804> ZDB-PUB-130709-51; (disrupted) lamb1a<s804/s804>; pd24Tg ZDB-PUB-100719-51
- itgb1b (integrin subunit beta 1b): (disrupted) WT + MO3-itgb1b ZDB-PUB-100929-2; (disrupted) WT + MO2-itgb1b ZDB-PUB-100929-2
- pkd2 (polycystic kidney disease 2): (decreased occurrence) pkd2<tc321/tc321> ZDB-PUB-181127-43; (occurrence) pkd2<tc321/tc321> ZDB-PUB-181127-43
- ryr3 (ryanodine receptor 3): (disrupted) WT + MO1-ryr3 ZDB-PUB-100719-59
- apln (apelin): (decreased occurrence) AB + MO1-apln ZDB-PUB-190622-4

Identifier: GO:0003140
Parent terms: is a determination of left/right symmetry; part of lateral mesoderm development
